# ZSCAN22 (zinc finger and SCAN domain containing 22)

Organism: Homo sapiens
Source: DoRothEA, low-confidence levels D and E
Confidence scale: A (highest, curated) to E (lowest, predicted from motifs or co-expression)

Confidence E, positive mode of regulation (611):
INTS9, DNAJC13, QRICH2, EYA3, FUT1, CDC42BPB, TTC4, ALPI, ASB6, TRPM4, CNOT3, SNX11, TMEM217, SLC8B1, DPAGT1, LSP1, KANK2, RMND5B, ICA1, CCT3, PSD3, BRSK1, MRPL39, ZDHHC14, CANT1,
TTC21A, LAT, TNNI1, KMT2E, SCAF1, HAUS5, DIP2C, TOP3B, FTSJ3, GCC1, TKT, GMEB1, U2AF2, TP53RK, TAF4, LHFPL2, ZBTB7B, NECAP2, CDK9, SART3, ZNF786, FOS, DGCR8, MOB3A, SMUG1,
TEAD2, PFKP, METTL2B, WDR5, UBE2Z, UTP6, PGGHG, DUSP18, KLHL18, ARHGAP17, ZNF691, ZNF473, ZNF341, CDV3, PPP1R12C, KREMEN2, PANK4, WDR83, KLK6, FHL2, BCDIN3D, SPATA2, AXIN1, LRFN3, CRKL,
MZT1, THAP1, ZBTB32, PDRG1, PPP1R10, JRK, CALHM2, SPEG, ZNF132, NR2C2AP, ZNF398, NMT1, TAF5, SPINDOC, GTF2E2, DHX34, POLR2D, HNRNPA3, UBE2O, GATD1, FHDC1, EXOSC3, SLC25A19, HINFP, FAM168A,
CRAMP1, DDX23, MTERF3, PCID2, CHCHD4, MTMR9, RAB31, C16orf46, CACYBP, FKBP4, ACIN1, TRIM27, COL11A1, ZNF785, EIF4E2, AUP1, FGF21, BCAT1, UPF2, HDAC1, WIPF2, TBC1D10C, KCTD21, BRPF3, TLX2,
PLOD3, UBFD1, NF2, LINC02693, APEX2, DNASE1L2, INTS5, CACNG4, MAGI1, DENND2A, NEU4, XKR4, DAXX, NTF4, OLFML2A, ZNF830, SPHK2, PHAF1, GAR1, FER, CCNF, POMT2, DYNLL1, GRWD1, RBBP5,
MBD1, GIT1, BTRC, BAG6, GRID2IP, FBXO5, KALRN, COG8, PPFIA3, IGF1R, TNNI3, UBE2Q1, CRAT, GPR68, RAB5A, AGER, SPRN, HSPH1, PTPMT1, GOLM2, ABCB9, PROZ, LYG1, WNK1, GC,
NFE2, PGAP6, RFLNA, ADAP1, TIMM29, MLLT10, ZNF574, GSK3A, PSMA1, NCDN, RUNDC1, SGK2, IRF2, MACIR, CEP83, SMIM13, ZNF526, ZNF879, PIAS4, ZMYND12, GCNA, MED19, IL11RA, EFHB, GEMIN7,
UNC45A, RAD51AP2, REXO4, RNF182, ZNF2, MEN1, C19orf48P, RPP38, CHRNA10, CTR9, ZC3H18, HNRNPL, WDR53, ZFP90, PHF23, USP21, PRKCG, PKD2, HYLS1, BRPF1, STAT6, ZNF576, CEP85, SPOUT1, METTL13,
MCC, TRIM65, VPS72, ADGRG1, PNPO, SLC17A7, CD2BP2, C19orf25, TUBGCP4, PAX1, BCAT2, POLDIP3, ELOF1, ZBTB22, CRIM1, KLF8, MACROD2, ZBTB3, TMEM170A, LENG8, STMN3, SIRT7, ZNF264, GALR2, MTF1,
SUFU, PLCH2, MON1A, SUGT1, PRSS22, TMEM250, WAS, KLK8, DHX8, RANBP6, ANKRD27, KLC2, SRCAP, IRF9, ARPC4, RBPMS, MRFAP1L1, SEL1L2, CALCB, ZNF623, ELAVL1, HTRA2, EEIG1, MVP, HGH1,
MRM1, PGBD2, METTL2A, MAMSTR, SAFB, RPP40, ASF1B, CEP89, MSL2, TTC9C, CCDC97, ARHGEF17, SLC52A2, PYCR2, OPA3, SAMD1, RDH13, GFOD2, SBK2, HAUS6, CRELD1, HSD17B1, ZNF74, MARK2, AMOTL2,
ZSWIM1, RABIF, CCT6B, SAC3D1, PSME1, HNF4A, SH3BP5L, LMCD1, TOR1B, PGAM1, KCNB2, MED17, C14orf119, CHTF8, MYBPC2, LCMT2, SLC38A12, CBLN1, LRWD1, ARHGEF1, TXLNA, NR2F6, DOC2A, ATAD3A, TMEM268,
ACY1, CAMKV, EFCC1, NCOA5, DUSP14, TRIM28, TUBD1, GPR32, RNF167, PRR14L, APC2, DOHH, PRR14, CLASP1, ZC3H10, STRN3, MYPOP, AMOT, TEX261, ATXN1, PPP1R14C, POGK, WDR45, RCC1, ELMO3,
TAF12, TRIM21, C19orf84, ZDHHC18, SF3B3, STIP1, LCN10, NAGS, TPRA1, ZBTB7A, SMG5, GPR39, SLC16A9, MTG2, TMEM216, ISG20L2, TMEM181, SIGLEC14, CTU1, TJP1, GABRE, CCDC137, RIMS1, XPO1, MRPS5,
MYL6, USP19, PXN, RETREG2, RANBP1, CCDC142, CEP104, MED25, MAZ, SIPA1L3, MAP3K9, APBA3, SPON2, MED20, NUP62, ZNF653, RCE1, SURF6, SLC29A4, NFATC1, DOCK6, B4GALNT2, ELOA, ZCCHC9, WRAP53,
SRRM5, STIM2, TAF6, SYS1, ZNF646, UPF1, GTF3C1, ALG12, ANKRD13B, ATAD3B, TMEM39B, WDCP, C2orf42, BORA, INTS7, GPN2, BACE1, TXNL4B, AMER1, STK39, FBXO45, BICD2, RPH3A, CDCA4, CACNA2D1,
OBSL1, MTRFR, NFKBIZ, NRBP1, ENTR1, GID4, ENTREP3, AGPAT3, DNAJC16, ACVR1, NFIC, COX6B2, INTS15, DENND2B, PRCC, AHSA1, PCGF1, TAOK2, RIPK1, CFAP161, RASAL3, A1BG, CILP2, CAPN1, ZSWIM3,
KLHL17, BCR, CORO2B, SMG9, RAE1, CACNB2, ADAMTS1, NPEPPS, GDF11, SOCS7, ATXN7L3, DCAF15, TMEM114, PHACTR3, TMEM81, BCORL1, TTI2, PGBD4, PDXK, HSD17B14, KRT7, C19orf44, KLHL36, ABCF3, PDS5A,
KCNJ16, ZNF485, PAX5, RBM23, PTGIR, UNC119B, ZDHHC16, MFAP1, MEPCE, EDC3, FBH1, PDCD7, ZCCHC3, MTO1, AVIL, CDR2, OR5C1, CYB561D1, ZNF232, PEX26, NCCRP1, KLK7, IPO13, RNF225, SLC12A9,
TSPAN31, KPNB1, EPS8L1, AP4S1, TSPAN17, INHA, PSPN, PPCS, PRPF31, KCNJ4, DBN1, CD177, ARMC7, CYP20A1, DTX2, FEM1A, CHMP7, RUFY1, PLXDC2, SENP3, GEMIN6, RFX1, C19orf81, CCDC28B, FOXS1,
CAPN12, ELAPOR1, CAPN13, PRMT1, ARMC5, ZBTB25, RBM10, FAM222B, CACNG6, ADCY4, COTL1, DMAC2, LMAN2L, TCIRG1, KDELR1, ABHD6, CDC26, CSNK1G1, ZNF746, RGPD8, PUS3, SMARCB1, IGLON5, SIRT1, AQP1,
TM9SF4, DNAJB2, PDCD4, GAREM2, TRIM11, GOLGA3, AEBP1, STK32B, CCRL2, CIAO2B, KEAP1, ZBED4, SLC23A3, BLOC1S3, DTNB, PHF12, UBQLN4, ADRA1B, E2F4, CEBPE, ZNF202, PSORS1C2, URB2, MTA2, PYY,
SLITRK2, BAZ1B, BLMH, ERLIN1, PHF10, TAMALIN, PTBP2, DNMT3A, FCGRT, XPO6, TIGD5, USE1, CLIC4, IRGQ, FAM193A, KHDC4, TET3, F8, PAF1, CGB7, TBC1D10B, CAPSL, SDF2, DNAJA1, ZBTB45,
BAIAP3, CFAP276, FIZ1, ZNF557, PLXNC1, PYGO2, DFFA, EIF1AD, ZFAND2A, SIGLEC5, NDUFS3
